Organism: Homo sapiens
Source: ChEA3 tissue library, retina
Content: genes co-expressed with the factor in samples of this tissue

Co-expressed genes (300):
SALL1, IGDCC3, NOS2, RP11-465I4.3, CACNA1G, AKAP13, RPL36AP6, HSD11B2, MATK, SYK, INSM2, CACNA1H, TRIM34, RP11-429P7.1, USP3, RP11-147K6.2, ELOVL2, TMEM97, CDKAL1, HS3ST4, FRG1, TJP3, RAPGEF5, PRAME, RP11-28P17.3,
RP11-713H12.2, RP11-315D16.2, RP11-369J21.11, CTD-2200P10.1, PLD6, AC068137.13, FMN2, PTCH2, ALDH7A1P3, TAF1B, GAPDHP54, AGL, RP5-837J1.1, LRFN2, RP3-406A7.1, RP11-313E4.1, RPS4XP17, COX5BP1, TEX14, MSH2, SDK2, CAMKV, AC114755.4, RP11-204K16.1, KCNN1,
NTN3, RP11-416L21.2, RPL7P5, RP11-347C18.1, H3C12, RPSAP28, DPP10, ARL6IP1P1, CCDC88C, KDM1B, LZTS1, VRK1, RPL34P33, RP11-166J22.1, RPS15AP9, RP11-543E8.2, RPS23P7, VTA1P2, MCC, KCNT2, PPP4R4, LRRC30, TPSG1, RP13-75G22.1, AC006445.6,
RP11-305L7.5, LHX3, MTND4LP21, GPRIN3, TIAM2, GNG4, RP6-29D12.3, RP11-746M1.8, RP11-369G6.2, XTBD1P1, CYCSP48, RPS17P11, SNRPGP8, MBD3L3, ARL2BPP2, ATP5MC2P1, TUBB4BP7, GEN1, TTN, RP11-331H13.1, PSTPIP1, RPS15AP25, RP11-538P18.1, H2BC8, CLN6,
CCDC141, RP11-185O21.1, MTX3, KIF19, MYH10, RP11-759L5.2, KCNS2, PLPPR4, EYA2, NF1P3, AC108039.1, MRS2, RPSAP23, RP11-315O8.1, RAD51C, C1DP2, PLPPR5, RP11-92C4.4, PGAM1P2, BDP1P, RP11-76H14.5, TEX15, CTB-23I7.2, RP11-481K9.4, SEZ6,
TCF15, RP11-129H15.4, NPW, LIN28B, HM190170.1, H2BC26, RP11-215P8.1, RP11-329A14.2, INTS2, RP11-408E1.1, RPL19P14, LA16C-3G11.7, RP11-304C16.2, SGCD, PPEF1, BIRC8, AC011155.1, SLC44A1, PSMG4, IMPDH1P11, H2BC27P, PYY2, TNPO1P2, CCNQP2, VN1R76P,
ATAD5, OR4D5, RP11-983C2.1, RXRG, AC005229.5, PPP1R27, BNIP3P29, KCNK12, H4C3, ATP5PBP7, RP11-118M12.2, BRWD1P1, RP11-451J24.1, SLC25A5P8, RPL21P6, TPRX1, MBD3L2, TPH1, ATP5F1BP1, PNMT, RPSAP31, OR10G9, SMG1P5, KCNH6, SRPK1,
ZNF729, XPO5, ACTG1P21, HBQ1, RP11-1180F24.3, ZSCAN12, RAB39A, SNX6P1, SSTR5, RP4-580O19.2, RP11-249C24.12, RPL38, TTI2, MTCO1P49, RBP4, RP11-382A20.3, TRIM65, VDAC1P10, AP1B1P2, TFF1, KCNB2, RP11-59O2.1, OR6M3P, RP5-1050K3.3, H2BC4,
AHCTF1, AC104389.31, CCDC92B, SPRR2F, TOMM20P2, C2orf69P1, UBBP1, TBCC, HLA-DRB8, RPS17P2, SPATA31E1, CACNA1B, RP11-138C24.2, AC099535.4, NUP133, RP11-401E14.3, CCDC60, MTCL1P1, MIB1, RAC1P9, ATP6V1E1P1, RP11-343B5.1, GPLD1, CNIH4, LHX8,
BLM, ZDHHC22, POTEJ, H2AC16, RP11-967K21.2, NT5M, COX11P1, RP11-613M10.8, MSH6, RP11-304C16.3, LHX5, H2BC5, RAD51AP2, RP11-672L10.5, FAM135B, ZNF451, CTB-56J15.1, NUCKS1P1, PLLP, CHGA, HSPA1B, AC079305.5, ZNF257, RP3-352A20.1, CARMIL2,
INTS7, ZNF676, LLGL2, ATG16L2, CDK8, H3C11, RP11-438F14.10, DEK, KCNG2, TPP2, CPSF3, KCNK3, ASNSP6, RP11-301G21.1, ST8SIA3, NVL, KRT89P, SUCLA2P3, DUSP2, RPL21P121, RP11-571E6.1, JARID2, CBLN1, ENAH, H1-5,
BTBD17, FAM163B, RTTN, CYCSP38, ZNF723, ARC, EEF2K, DNM1P47, PYY, RP11-109P14.8, RPS8P3, RP11-107K17.2, SUZ12P1, NOL4, PCDHA1, CAMKK1, FASTKD1, MTNAP1, DDX1, FBXO22, RP11-214N15.5, SELENOI, RP11-81M19.1, NPTX1, SLC38A5

Transcription factor: ISL2 (ISL LIM homeobox 2)
